Organism: Rattus norvegicus
Source: Alliance of Genome Resources disease annotations
Evidence codes: IEA electronic annotation

Associated genes (1):
- Piezo1 (piezo-type mechanosensitive ion channel component 1): implicated via orthology, IEA based on PIEZO1 (Hsa), Piezo1 (Mmu)

Disease: dehydrated hereditary stomatocytosis 1
A dehydrated hereditary stomatocytosis that has material basis in heterozygous mutation in the PIEZO1 gene on chromosome 16q24.3.
Identifier: DOID:0111576
Synonyms: dehydrated hereditary stomatocytosis 1 with or without pseudohyperkalemia and/or perinatal edema; Dehydrated Hereditary Stomatocytosis, Pseudohyperkalemia, and Perinatal Edema; DEHYDRATED HEREDITARY STOMATOCYTOSIS WITH OR WITHOUT PSEUDOHYPERKALEMIA AND/OR PERINATAL EDEMA; dehydrated hereditary stomatocytosis with or without pseudohyperkalemia and-or perinatal edema hemophagocytic lymphohistiocytosis; DHS1; familial pseudohyperkalemia 1, due to red cell leak
Parent terms: is a autosomal dominant disease; is a dehydrated hereditary stomatocytosis; is a Hyperkalemia; is a Hydrops Fetalis
